spermatogonial cell division
Drosophila melanogaster, Gene Ontology annotations

The mitotic divisions of the primary spermatogonial cell (a primordial male germ cell) to form secondary spermatogonia (primary spermatocytes).

Identifier: GO:0007284
Synonyms: spermatogonium division
Parent terms: is a cell division; part of spermatogenesis
Aspect: biological process
Evidence codes: IMP mutant phenotype

Genes annotated directly (4):
- bam (bag of marbles): involved in, IMP PMID:20018708; IMP PMID:23154414
- Myt1 (Myt1): involved in, IMP PMID:16107480
- how (held out wings): involved in, IMP PMID:20362539
- Cdk1 (Cyclin-dependent kinase 1): involved in, IMP PMID:16107480
